# ZNF585A (zinc finger protein 585A)

Organism: Homo sapiens
Source: ChEA3 tissue library, circulatory
Content: genes co-expressed with the factor in samples of this tissue

Co-expressed genes (300):
CSPP1, CCL22, LAIR1, NBPF19, RP11-347C12.1, RSBN1L, FAM133B, CH17-472G23.2, P2RY8, HCK, YAF2, ARAP2, TRPM6, KMT2E, RP11-551L14.4, EPC1, RP11-548H18.2, SERTAD4BP, S100A9, GTSF1, PSTPIP1, ANKRD44, ZNF257, OFD1, HRK,
RP11-402K9.1, AGBL4, IL12RB1, RPL21P23, TRIM52, C3AR1, ARHGAP9, CATSPERB, JAKMIP2, DOCK2, GCC2, MIA2, OR7E94P, MOB3B, SIRT1, SLC15A2, XX-CR54.1, RP1-76C18.1, PRKN, MAP4K1, ASIC4, MYO1G, ANKUB1, ANKAR, SUGT1P3,
IL21R, BEND2, BICDL1, AP006285.1, AP006285.2, SAMSN1, RNF125, LPAL2, TM2D3, FAM153A, AC131263.1, AK7, FLJ42102, AC004824.1, AC004824.2, AOAH, RP11-764I5.1, TESPA1, ZAP70, AC073657.1, IGDCC3, AC107081.1, TAGAP, CCT6A3P, STAT4,
DOK2, PRR23C, ENPP7P8, FLACC1, TP53AIP1, RP11-447H19.4, ANKH, ARHGAP30, ZNF81, CRTAM, FTLP6, RP13-130D24.1, IL2RB, ZNF519, SP140, RP11-631M6.2, TMPRSS11BNL, CD5, CTD-2542C24.2, PTH2R, RP11-331G2.6, C2orf80, FGR, RP11-544A12.5, AL138479.3,
OR7D2, GNG5P3, FAR2P3, ADAMTS7P4, PLBD1, GCH1, HNRNPA1P3, PROX2, RBM48, CASP16P, RP11-157L10.1, SH2D1A, ERICH1, ZNF181, RP11-8P13.1, MMP19, HLA-DPA1, FAM204BP, GALNTL5, FUT6, RALGAPA1, HLA-DRA, RPL35P8, RP4-633I8.3, SEPTIN1,
IQANK1, PTPN6, RP11-851M3.1, RP11-34P1.4, SLC52A1, RP11-330L19.2, ANKRD18A, RP3-454G6.2, ENPP6, AC015977.5, CPVL, ARL4AP1, AC005786.3, COX7CP1, ADAM1B, TMEM239, PIGH, SCAPER, ACER1, RP11-57G10.1, MRNIP, CYRIB, LYPD3, RP11-366L18.1, RP11-118F2.2,
ANKRD12, RP13-580B18.1, RPS27P15, NBPF9, HAMP, SLC6A11, AC093106.4, DCDC1, AC005086.1, SEM1P1, CLEC2D, ARMH1, RPL23AP8, SCIMP, MOG, AC073325.2, RPL36AP53, NIFKP3, RP11-369K16.1, RP1-6P5.2, APOBEC3H, BEST2, RP11-318G8.1, MORN3, RP3-399J4.2,
RPS29P6, STMND1, AC096649.1, C6orf163, RP11-206L10.8, CARM1LP, RP11-191L9.5, ATP2B1, RP11-360O19.5, RP11-425L10.1, RP11-466F5.6, FAM133DP, RGS13, SNX31, RP11-124G5.1, PIK3R5, AC017079.4, CTC-209L16.1, TMEM52B, RP11-147K6.2, DSG3, RP11-216P16.6, HNF1A, RP11-463H24.1, CATIP,
CFAP52, CDH18, SULT2A1, RPL21P42, RPL34P33, ZEB2P1, AL353898.1, RPL31P59, RPS27P23, WIPF1, RP11-213N20.1, RP3-455J7.3, RPL23AP44, RPL21P126, HAUS3, SPATA31A7, AL121657.4, SKINT1L, CCR7, RP11-510M2.7, RP11-57G22.1, RFX4, CTD-2583A14.1, PDCD5P2, RPL34P23,
RP11-563H6.1, CTD-2014B16.2, USP9YP3, FNBP4, RPS12P24, ITGAL, RP11-360D2.2, RP11-120J4.1, AC072052.7, RP11-389O22.5, CTC-550B14.1, RPS17P8, RPL39P, PIWIL3, RP11-310N16.1, RP11-734C14.2, CCT4P2, CYP2W1, HIGD1AP10, TMEM210, AC093716.1, RP11-104C4.6, HSPE1P7, EDARADD, ELOBP1,
AC068538.2, CTD-2301A4.1, WNT9B, TNFRSF4, RP4-612B18.1, RP13-235E23.1, RPL23AP46, RP11-390M11.1, RP11-294O2.1, RPL27AP, RP11-438P9.1, AC006445.7, PAG1, CTC-463N11.1, IRF8, CTC-559E9.6, RP11-175B9.3, AC013429.5, CD69, IL1RN, AC079354.6, AL928654.7, CFHR3, AC004813.1, OR8S1,
NPAP1P3, AIPL1, RPL41P2, COX6B2, CFAP74, CD300A, CYCSP46, RPL36AP55, S100A8, SEMA4D, RPL21P40, RPL7P29, RP11-569A2.2, ZNF14, HNRNPA1P68, RP11-25H11.1, COXFA4P2, OTUD7A, CELA2A, ZNF331, RP11-452K12.6, MS4A7, FTH1P4, AC083863.5, TRGV10
